# COVID19-Nsp7 protein host PPI from Krogan

Organism: Homo sapiens
Source: Enrichr library COVID-19 Related Gene Sets 2021
Set type: gene sets from coronavirus studies: infection signatures, host interactors and screen hits
Resource: https://maayanlab.cloud/covid19/

Genes (32):
- ACSL3 (acyl-CoA synthetase long chain family member 3)
- AGPS (alkylglycerone phosphate synthase)
- COMT (catechol-O-methyltransferase)
- CYB5B (cytochrome b5 type B)
- CYB5R3 (cytochrome b5 reductase 3)
- DCAKD (dephospho-CoA kinase domain containing)
- DNAJC19 (DnaJ heat shock protein family (Hsp40) member C19)
- FAM162A (family with sequence similarity 162 member A)
- GNB1 (G protein subunit beta 1)
- GNG5 (G protein subunit gamma 5)
- HS2ST1 (heparan sulfate 2-O-sulfotransferase 1)
- LMAN2 (lectin, mannose binding 2)
- MOGS (mannosyl-oligosaccharide glucosidase)
- MTARC1 (mitochondrial amidoxime reducing component 1)
- NAT14 (N-acetyltransferase 14 (putative))
- NDUFAF2 (NADH:ubiquinone oxidoreductase complex assembly factor 2)
- PTGES2 (prostaglandin E synthase 2)
- QSOX2 (quiescin sulfhydryl oxidase 2)
- RAB10 (RAB10, member RAS oncogene family)
- RAB14 (RAB14, member RAS oncogene family)
- RAB18 (RAB18, member RAS oncogene family)
- RAB1A (RAB1A, member RAS oncogene family)
- RAB2A (RAB2A, member RAS oncogene family)
- RAB5C (RAB5C, member RAS oncogene family)
- RAB7A (RAB7A, member RAS oncogene family)
- RAB8A (RAB8A, member RAS oncogene family)
- RALA (RAS like proto-oncogene A)
- RHOA (ras homolog family member A)
- SCARB1 (scavenger receptor class B member 1)
- SCCPDH (saccharopine dehydrogenase (putative))
- SELENOS (selenoprotein S)
- TOR1AIP1 (torsin 1A interacting protein 1)
